Phenotype: Renal atrophy
Species: Homo sapiens
Database: Human Phenotype Ontology gene annotations
Description: Atrophy of the kidney.
Identifier: HP:0012585
Synonyms: Kidney degeneration
Parent terms: is a Abnormal renal morphology
Child terms with annotated genes: Renal cortical atrophy (1); Bilateral renal atrophy (1)

Genes with this phenotype in their diseases (5):
- ALG5 (ALG5 dolichyl-phosphate beta-glucosyltransferase): polycystic kidney disease 7 (OMIM:620056, 7/17)
- DCDC2 (doublecortin domain containing 2): Senior-Boichis syndrome (ORPHA:84081, occasional)
- PAX7 (paired box 7): myopathy, congenital, progressive, with scoliosis (OMIM:618578, 1/5)
- TMEM67 (transmembrane protein 67): Senior-Boichis syndrome (ORPHA:84081, occasional)
- ZMIZ1 (zinc finger MIZ-type containing 1): neurodevelopmental disorder with dysmorphic facies and distal skeletal anomalies (OMIM:618659)

Further genes annotated to more specific terms (2):
- MAFB (MAF bZIP transcription factor B)
- MUC1 (mucin 1, cell surface associated)
